# regulation of gamma-delta T cell differentiation

Organism: Rattus norvegicus
Source: Gene Ontology annotations
Aspect: biological process
Evidence codes: ISO sequence orthology

Any process that modulates the frequency, rate or extent of gamma-delta T cell differentiation.

Genes annotated directly (4):
- Egr3 (early growth response 3): acts upstream of or within, ISO
- Rorc (RAR-related orphan receptor C): acts upstream of or within, ISO
- Sox13 (SRY-box transcription factor 13): acts upstream of or within, ISO
- Tcf7 (transcription factor 7): involved in, ISO

Further genes annotated to more specific terms (9):
Stat5a, Lck, Nckap1l, Lef1, Syk, Ptprc, Stat5b, Sox4, Gimap5

Identifier: GO:0045586
Synonyms: regulation of gamma-delta T lymphocyte differentiation; regulation of gamma-delta T-cell differentiation; regulation of gamma-delta T-lymphocyte differentiation
Parent terms: is a regulation of T cell differentiation; is a regulation of gamma-delta T cell activation
Regulates: regulates gamma-delta T cell differentiation
Child terms with annotated genes: positive regulation of gamma-delta T cell differentiation (10)
